Gene set: negative regulation of protein phosphorylation (GO:0001933)
Species: Saccharomyces cerevisiae
Database: YeastEnrichr library GO Biological Process 2018
Set type: genes annotated to a Gene Ontology biological process

Genes (11):
- FUS3 (mitogen-activated serine/threonine-protein kinase FUS3)
- LRE1 (Lre1p)
- LSP1 (lipid-binding protein LSP1)
- NBP2 (adaptor protein NBP2)
- NCE102 (Nce102p)
- PIL1 (lipid-binding protein PIL1)
- PTC1 (type 2C protein phosphatase PTC1)
- RAT1 (ssRNA exonuclease RAT1)
- SLN1 (histidine kinase)
- STE5 (Ste5p)
- YIH1 (Yih1p)
